Organism: Homo sapiens
Source: miEAA, miRPathDB GO Biological process mature

microRNAs (1):
- hsa-miR-9-5p

microRNA set: regulation of transcription from RNA polymerase II promoter involved in myocardial precursor cell differentiation
